GO term: monocarboxylic acid transport
Species: Mus musculus
Database: Gene Ontology annotations
Description: The directed movement of monocarboxylic acids into, out of or within a cell, or between cells, by means of some agent such as a transporter or pore.
Identifier: GO:0015718
Parent terms: is a carboxylic acid transport
Child terms with annotated genes: acetate transport (1); pyruvate transport (9); phosphoenolpyruvate transport (1); bile acid and bile salt transport (31); formate transport (1); lactate transport (9); uronic acid transmembrane transport (1); biotin transport (3); creatine transmembrane transport (4); pantothenate transmembrane transport (1); fatty acid transport (102); bile acid secretion (7); aldonate transmembrane transport (1); 5-aminolevulinic acid import across plasma membrane (1); nicotinate transport (2)
Aspect: biological process
Evidence codes: IDA direct assay; IEA electronic annotation; IMP mutant phenotype; ISO sequence orthology

Genes annotated directly (7):
- Slc5a8 (solute carrier family 5 (iodide transporter), member 8): acts upstream of or within, IDA PMID:15322102
- Slc6a13 (solute carrier family 6 (neurotransmitter transporter, GABA), member 13): involved in, IEA; ISO
- Slc22a3 (solute carrier family 22 (organic cation transporter), member 3): acts upstream of or within, IMP (has input homovanillic acid; occurs in cortex; occurs in brain; occurs in olfactory bulb; part of neurotransmitter transport) PMID:18513366
- Slco1a5 (solute carrier organic anion transporter family, member 1a5): involved in, ISO
- Slc16a1 (solute carrier family 16 (monocarboxylic acid transporters), member 1): involved in, IEA; ISO
- Slc6a11 (solute carrier family 6 (neurotransmitter transporter, GABA), member 11): involved in, IEA; ISO
- Slc6a12 (solute carrier family 6 (neurotransmitter transporter, betaine/GABA), member 12): involved in, ISO

Genes annotated directly: involved in, IEA (10):
Slc16a8, Slc16a4, Slc16a3, Slc16a6, Slc16a14, Slc16a7, Slc16a11, Slc16a5, Slc5a12, Slc16a13

Further genes annotated to more specific terms (146):
Abcb11, Abcb4, Abcc1, Abcc2, Abcc3, Abcc4, Abcd1, Abcd2, Abcd3, Abcd4, Abcg2, Acacb, Ace, Acsl1, Acsl3, Acsl4, Acsl5, Acsl6, Anxa1, Apoe, Aqp8, Aqp9, Arv1, Atp8b1, Bdkrb2,
Casr, Cd36, Ceacam1, Ceacam2, Cpt1b, Cpt2, Crabp1, Crabp2, Crot, Drd2, Drd3, Drd4, Emb, Fabp1, Fabp12, Fabp2, Fabp3, Fabp4, Fabp5, Fabp6, Fabp7, Fabp9, Got2, Hnf1a, Kcnj8,
Kiss1r, Lep, Lhcgr, Lyn, Lypla1, Mfsd2a, Mip, Mpc1, Mpc1l, Mpc2, Myc, Nherf1, Nmb, Nmur2, Nos2, Oc90, Pla2g10, Pla2g12a, Pla2g12b, Pla2g1b, Pla2g2c, Pla2g2d, Pla2g2e, Pla2g2f, Pla2g3,
Pla2g4a, Pla2g4f, Pla2g5, Plin2, Pmp2, Pnpla8, Ppard, Pparg, Proca1, Ptgs2, Rbp1, Rbp2, Rbp7, Rps6kb1, Slc10a1, Slc10a2, Slc10a3, Slc10a4, Slc10a5, Slc10a6, Slc10a7, Slc16a12, Slc16a9, Slc17a5, Slc22a1,
Slc22a13, Slc22a19, Slc22a2, Slc22a22, Slc22a26, Slc22a27, Slc22a28, Slc22a29, Slc22a30, Slc22a6, Slc22a7, Slc22a8, Slc25a12, Slc25a17, Slc25a20, Slc25a35, Slc26a6, Slc26a7, Slc27a1, Slc27a2, Slc27a3, Slc27a4, Slc27a5, Slc27a6, Slc2a1,
Slc43a3, Slc51a, Slc51b, Slc5a6, Slc6a8, Slco1a1, Slco1a4, Slco1a6, Slco1a7, Slco1a8, Slco1b2, Slco1c1, Slco2a1, Slco2b1, Slco3a1, Slco4a1, Spx, Stard10, Tspo2, Ucp2, Zdhhc5
